Organism: Schizosaccharomyces pombe
Source: PomBase single-locus phenotype annotations

Genes whose perturbation gives this phenotype (2):
- hhp2 (serine/threonine protein kinase (CK1 family) Hhp2): hhp2delta (deletion, Western blot assay) PMID:24327658
- sre1 (transcription factor Sre1): sre1delta (deletion, Western blot assay) PMID:18276645

Phenotype: increased protein level during cellular response to hypoxia
A cell phenotype observed in the vegetative growth phase of the life cycle in which the amount of protein measured in a cell during a cellular response to hypoxia is higher than normal. Total protein or a specific protein may be affected.
Identifier: FYPO:0001256
Synonyms: increased protein level during cellular response to hyperoxic stress; increased protein level during cellular response to hypoxia during vegetative growth; increased protein level during cellular response to increased oxygen tension
Parent terms: is a increased protein level during vegetative growth; is a altered protein level during cellular response to hypoxia
